Organism: Homo sapiens
Source: Harmonizome dataset GeneRIF Biological Term Annotations
Set type: biological term
Association: gene-biological term associations from literature-supported statements describing functions of genes
Measurement: association by literature curation

Genes (38):
ADIPOQ, ADIPOR2, CAV1, CCL2, CCN2, CD14, CD38, COMMD5, CYP2C8, FABP4, FGF21, GATA3, IAPP, IGF1, LANCL2, LDLR, LEP, LPIN1, LPL, NFATC2, NFKB1, NPPB, PLIN1, PPARA, PPARG,
PPARGC1A, PRKAA1, PTGS2, RETN, SCD, SERPINE1, SLC2A1, SLCO1B1, STK11, TBX21, TGFB1, TNF, VEGFA

Gene list: rosiglitazone
